Disease: peroxisome biogenesis disorder 10B
Species: Homo sapiens
Database: Alliance of Genome Resources disease annotations
Description: A peroxisomal biogenesis disorder that is characterized by the overlapping phenotypes of neonatal adrenoleukodystrophy and infantile Refsum disease and that has material basis in compound heterozygous mutation in the PEX3 gene on chromosome 6q24.
Identifier: DOID:0081440
Synonyms: PBD10B
Parent terms: is a autosomal recessive disease; is a peroxisomal biogenesis disorder
Evidence codes: IAGP association of genotype and phenotype

Associated genes (1):
- PEX3 (peroxisomal biogenesis factor 3): implicated, IAGP
